hsa-miR-223-3p
Homo sapiens, Harmonizome dataset MiRTarBase microRNA Targets

Link: http://mirtarbase.mbc.nctu.edu.tw/php/detail.php?mirtid=MIRT000128
Set type: microRNA
Association: target gene-microRNA associations from low-throughput or high-throughput microRNA targeting studies
Measurement: association by data aggregation

Genes (20):
SP3, FOXO1, RHOB, PARP1, NFIA, SMARCD1, STMN1, ARTN, IGF1R, EPB41L3, CHUK, LMO2, FBXW7, SCARB1, LIF, SLC2A4, NFIX, HSP90B1, MEF2C, E2F1
